lysinuric protein intolerance
Mus musculus, Rat Genome Database disease ontology annotations

An amino acid metabolic disorder characterized by the body's inability to effectively break down lysine, arginine and ornithine and by renal hyperdiaminoaciduria, especially lysinuria, and by impaired formation of urea with hyperammonemia after protein ingestion. It has material basis in homozygous or compound heterozygous mutation in the amino acid transporter gene SLC7A7 on chromosome 14q11.

Identifier: DOID:0060439
Synonyms: dibasic amino aciduria II; Hyperdibasic Aminoaciduria; LPI; LPI - Lysinuric Protein Intolerance; SLC7A7-related condition
Parent terms: is a amino acid metabolic disorder
Evidence codes: IAGP association of genotype and phenotype; ISO sequence orthology

Genes annotated directly (1):
- Slc7a7 (solute carrier family 7 (cationic amino acid transporter, y+ system), member 7): IAGP from MouseDO; ISO from CTD; ISO from OMIM; 2 more
